Organism: Candidozyma auris
Source: Gene Ontology annotations
Aspect: molecular function
Evidence codes: IEA electronic annotation

Genes annotated directly: enables, IEA (8):
B9J08_001660, B9J08_002774, B9J08_003416, B9J08_004753, CJI97_001650, CJI97_002829, CJI97_003491, CJI97_004699

GO term: quinone binding
Binding to a quinone, any member of a class of diketones derivable from aromatic compounds by conversion of two CH groups into CO groups with any necessary rearrangement of double bonds.
Identifier: GO:0048038
Parent terms: is a small molecule binding
